GO term: mitotic spindle
Species: Caenorhabditis elegans
Database: Gene Ontology annotations
Description: A spindle that forms as part of mitosis. Mitotic and meiotic spindles contain distinctive complements of proteins associated with microtubules.
Identifier: GO:0072686
Parent terms: is a spindle
Child terms with annotated genes: mitotic spindle astral microtubule (2); centralspindlin complex (2); mitotic spindle pole (9); mitotic spindle midzone (7); mitotic spindle microtubule (3)
Aspect: cellular component
Evidence codes: IBA biological aspect of ancestor; IDA direct assay; IEA electronic annotation

Genes annotated directly (15):
- mbk-2 (Dual specificity tyrosine-phosphorylation-regulated kinase mbk-2): located in, IDA PMID:16338136
- chc-1 (putative clathrin heavy chain 1): located in, IDA PMID:24961801
- gpr-1 (G-protein regulator 1): located in, IDA PMID:12730122
- lin-5 (Spindle apparatus protein lin-5): located in, IDA PMID:12730122
- ska-1 (SKA complex subunit 1): is active in, IBA | located in, IDA PMID:23085020
- cmd-1 (Calmodulin;EF-hand domain-containing protein): located in, IDA PMID:17716666; IEA
- elp-1 (Echinoderm microtubule-associated protein-like elp-1;HELP domain-containing protein): colocalizes with, IBA
- paa-1 (putative serine/threonine-protein phosphatase PP2A regulatory subunit): located in, IDA PMID:23336080
- rpn-2 (26S proteasome non-ATPase regulatory subunit 1): located in, IDA PMID:18502617
- sep-1 (Separin homolog sep-1): is active in, IBA | located in, IDA PMID:21878498
- cls-2 (Protein CLASP-2;TOG domain-containing protein): is active in, IBA | located in, IDA PMID:22613359
- nmy-2 (Myosin-11): located in, IDA PMID:12006612
- car-1 (Protein LSM14 homolog car-1): located in, IDA PMID:16267265
- pph-5 (Serine/threonine specific protein phosphatases domain-containing protein;Serine/threonine-protein phosphatase 5): located in, IDA PMID:21878498
- gpr-2 (G-protein regulator 2): located in, IDA PMID:12730122

Genes annotated directly: is active in, IBA (7):
efhc-1, klp-15, bmk-1, cls-1, cdc-14, cls-3, ZK430.5

Complexes and other annotated entities (1):
- gpr-1-gpr-2-lin-5 complex: located in, IDA PMID:12730122

Further genes annotated to more specific terms (16):
zyg-8, pam-1, spd-1, zen-4, tac-1, csc-1, rmd-2, zyg-9, lem-3, rmd-6, sup-35, rmd-3, rmd-1, C16C8.18, F33H2.6, cyk-4
